GO term: establishment of synaptic specificity at neuromuscular junction
Species: Gallus gallus
Database: Gene Ontology annotations
Description: The biological process in which a synapse between a motor neuron and a muscle is initially formed.
Identifier: GO:0007529
Parent terms: is a synapse organization; part of neuromuscular junction development
Aspect: biological process
Evidence codes: IBA biological aspect of ancestor

Genes annotated directly (1):
- GPHN (gephyrin): involved in, IBA
